Organism: Gallus gallus
Source: Gene Ontology annotations
Aspect: biological process
Evidence codes: IBA biological aspect of ancestor; IEA electronic annotation; ISS sequence or structural similarity

Genes annotated directly (3):
- HGS (hepatocyte growth factor-regulated tyrosine kinase substrate): involved in, IEA
- SLC9A3R1 (SLC9A3 regulator 1): involved in, IEA; ISS
- ADIPOQ (adiponectin, C1Q and collagen domain containing): involved in, IBA; IEA

GO term: negative regulation of platelet-derived growth factor receptor signaling pathway
Any process that stops, prevents, or reduces the frequency, rate or extent of the platelet-derived growth factor receptor signaling pathway.
Identifier: GO:0010642
Synonyms: negative regulation of platelet-derived growth factor receptor signalling pathway
Parent terms: is a negative regulation of signal transduction; is a regulation of platelet-derived growth factor receptor signaling pathway
Regulates: negatively regulates platelet-derived growth factor receptor signaling pathway
